GO term: glutamyl-tRNA(Gln) amidotransferase complex
Species: Xenopus tropicalis
Database: Gene Ontology annotations
Description: A protein complex that possesses glutamyl-tRNA(Gln) amidotransferase activity, and therefore creates Gln-tRNA by amidating Glu-tRNA; usually composed of 3 subunits: A, B, and C. Note that the C subunit may not be required in all organisms.
Identifier: GO:0030956
Parent terms: is a intracellular protein-containing complex; is a catalytic complex
Aspect: cellular component
Evidence codes: IBA biological aspect of ancestor; IEA electronic annotation

Genes annotated directly (3):
- qrsl1 (QRSL1, glutaminyl-tRNA amidotransferase subunit A): part of, IEA
- gatb (glutamyl-tRNA(Gln) amidotransferase, subunit B): part of, IEA; IBA
- gatc (glutamyl-tRNA(Gln) amidotransferase, subunit C): part of, IEA; IBA
